# combined oxidative phosphorylation deficiency 56

Organism: Rattus norvegicus
Source: Rat Genome Database disease ontology annotations
Evidence codes: ISO sequence orthology

A combined oxidative phosphorylation deficiency characterized by lethargy at birth, hypotonia, developmental delay, myopathy, and ptosis that has material basis in compound heterozygous mutation in the TAMM41 gene on chromosome 3p25.

Genes annotated directly (1):
- Tamm41 (TAM41 mitochondrial translocator assembly and maintenance homolog): ISO from OMIM; ISO from ClinVar PMID:25741868

Identifier: DOID:0070429
Synonyms: COXPD56; TAMM41-related condition
Parent terms: is a autosomal recessive disease; is a combined oxidative phosphorylation deficiency
